Transcription factor: ZNF655 (zinc finger protein 655)
Species: Homo sapiens
Database: ChEA3, ARCHS4 co-expression library
Content: the 300 genes whose expression follows the factor's most closely across public RNA-seq samples

Co-expressed genes (300):
B2M, CYTH1, BTN3A1, ATM, PTPRC, DOCK8, CYLD, SMG1, HLA-E, TMC8, IKZF1, CFLAR, ZAP70, ARHGEF1, RESF1, CD247, RASSF5, CDC42SE2, CD3E, DDX5, DOCK2, CYTIP, BTG1, AKAP13, AKNA,
SMG1P3, CASP8, ACAP1, GVINP1, SMG1P1, IL10RA, PCED1B, CD48, IL7R, CRLF3, LCP2, SAMSN1, TRIM22, TRBC1, TBC1D10C, STK4, CD96, ADCY7, FYB1, NLRC5, STK10, PARP8, ARHGAP30, CD53, RORA,
MYO1G, VPS13C, HCLS1, DOCK10, PHB1, WIPF1, TCF7, OGT, SMCHD1, NKTR, RNF166, PNRC1, GZMM, ITGAL, ETS1, RBL2, CD6, ZNF101, P2RY8, YWHAE, MBNL1, TMC6, TRAF3IP3, NLRC3, P2RY10,
IL16, ARHGAP45, RASGRP2, BANF1, RASAL3, CD5, LENG8, TSC22D3, COX6A1, DDX17, SP140, CCDC88C, MGAT4A, KLF3, SF3B1, DAZAP2, RNF125, CHD2, PIK3IP1, CLEC2B, LAPTM5, AHSA2P, NFAT5, DOCK11, SEPTIN1,
HNRNPAB, TXNIP, SARAF, ARHGAP4, NLRP1, SUN2, CCDC88B, ITGA4, CIITA, EMB, MRPL51, ARHGAP15, KDM7A, LCP1, HELB, ANKRD44, RIPOR2, RASA2, EPC1, NME1, ATP11B, ADD3, LSM4, ITK, CCSER2,
USP15, PCNX1, TNFAIP8, NDUFS5, MCL1, NME2, BIN2, FMNL1, SNRPF, PLCB2, VPS13B, FCMR, NR3C1, RBM39, PARVG, STK17B, ITSN2, GCSH, ECHS1, HERC1, CKS1B, SYNE3, RHOH, SSH2, RCSD1,
SNRPD3, FNBP4, ISG20, MON2, BTAF1, LCK, LAT, NR2F6, XRN1, NME4, SLFN5, CYB5R4, JPT2, AHCY, SKP1P3, LIMD2, FKBP4, ZBTB37, SPATA13, RSRP1, ENTPD4, ADGRE5, PLEKHA2, NHP2, TIMM13,
N4BP2L2, DMTF1, NAIP, JMJD1C, GPRIN3, DEF6, MACF1, SP100, TAP1, BIRC6, MAP3K1, SYNE2, LNPEP, ERN1, SRSF5, ATP5MF, TTLL3, EIF1, APOL6, SNRK, TRAF5, JUNB, PSD4, USP34, CXCR4,
PIK3R1, PSTPIP1, PCGF2, CARD11, SETX, RASA3, KLF2, HLA-H, ERAP1, PCSK7, PPP1R14B, GLIPR1, INPP5D, NDUFB4, AP1M2, GIPC1, KLF13, DENND1C, RAPGEF6, CLEC12A, CD28, PRDX1, KDM4C, SLFN12L, NT5DC2,
TNFAIP3, STK17A, MRPL12, PIK3R5, APEX1, CD37, TRBC2, KYNU, HSPE1, ST3GAL1P1, DPEP2, DENND3, RNF213, FGD3, TRMT112, UBE2T, HMGB3, SELPLG, POLR2L, TUBA1B, FNBP1, SASH3, SPG11, TRANK1, RNF149,
TPP2, COX6B1, ELF1, ARID5A, KLF6, LIME1, PTK2B, ARHGDIB, SEMA4D, PRDX6, EVL, MLLT6, PTPRCAP, STAT6, SKAP1, MDH2, KCNA3, PIK3CD, CSRNP1, TCP11L2, TPI1, MEX3D, AP1S1, TAGAP, COXFA4,
IL2RG, LY9, JAK2, SFT2D2, AP2S1, RASGRP1, CTSS, ELOB, SNRPD2, ITGB2, PPIA, ZNF207, PHGDH, XAF1, PFDN4, PAG1, EVI2B, WASH5P, FAM78A, RBM33, ECI1, GOLGA8B, ACOT7, CCT3, COX8A
